Organism: Mus musculus
Source: miEAA, miRTarBase mature

microRNAs (10):
- mmu-miR-1199-5p
- mmu-miR-30a-5p
- mmu-miR-30b-5p
- mmu-miR-30c-5p
- mmu-miR-30d-5p
- mmu-miR-30e-5p
- mmu-miR-384-5p
- mmu-miR-541-5p
- mmu-miR-574-5p
- mmu-miR-712-5p

microRNA set: Tbc1d5
